microRNA set: regulation of smooth muscle contraction (GO:0006940)
Species: Homo sapiens
Database: miEAA, GO Annotations indirect mature

microRNAs (131):
hsa-miR-34c-5p, hsa-miR-520h, hsa-miR-6134, hsa-miR-4673, hsa-miR-6780a-5p, hsa-miR-3975, hsa-miR-6126, hsa-miR-493-3p, hsa-miR-208b-5p, hsa-miR-660-3p, hsa-miR-7160-5p, hsa-miR-4722-5p, hsa-miR-335-5p, hsa-miR-3689b-3p, hsa-miR-6165, hsa-miR-485-5p, hsa-miR-520g-3p, hsa-miR-3140-3p, hsa-miR-4796-3p, hsa-miR-4478, hsa-miR-1913, hsa-miR-5006-3p, hsa-miR-149-3p, hsa-miR-548ah-5p, hsa-miR-6884-5p,
hsa-miR-6779-5p, hsa-miR-4324, hsa-miR-6883-5p, hsa-miR-5004-3p, hsa-miR-4269, hsa-miR-377-5p, hsa-miR-1827, hsa-miR-4438, hsa-miR-103a-3p, hsa-miR-4691-5p, hsa-miR-584-3p, hsa-miR-6799-5p, hsa-miR-670-3p, hsa-miR-642a-5p, hsa-miR-4653-3p, hsa-miR-6880-5p, hsa-miR-6792-3p, hsa-miR-20b-5p, hsa-miR-208a-5p, hsa-miR-6086, hsa-miR-7106-5p, hsa-miR-526b-3p, hsa-miR-1911-3p, hsa-miR-4789-3p, hsa-miR-4463,
hsa-miR-30b-3p, hsa-miR-4649-3p, hsa-miR-106b-5p, hsa-miR-6500-3p, hsa-miR-26b-5p, hsa-miR-766-5p, hsa-miR-3188, hsa-miR-3609, hsa-miR-6893-5p, hsa-miR-1273h-5p, hsa-miR-490-3p, hsa-miR-4446-5p, hsa-miR-194-5p, hsa-miR-3929, hsa-miR-6785-5p, hsa-miR-6753-5p, hsa-miR-605-3p, hsa-miR-3973, hsa-miR-4468, hsa-miR-93-5p, hsa-miR-5000-5p, hsa-miR-17-5p, hsa-miR-1261, hsa-miR-3689d, hsa-miR-3611,
hsa-miR-106a-5p, hsa-miR-3689c, hsa-miR-627-3p, hsa-miR-4645-5p, hsa-miR-4277, hsa-miR-519d-3p, hsa-miR-7851-3p, hsa-miR-199a-5p, hsa-miR-4493, hsa-miR-1238-3p, hsa-miR-145-3p, hsa-miR-4514, hsa-miR-8485, hsa-miR-6851-5p, hsa-miR-5193, hsa-miR-4755-5p, hsa-miR-34b-3p, hsa-miR-4307, hsa-miR-34b-5p, hsa-miR-7-5p, hsa-miR-124-3p, hsa-miR-659-3p, hsa-miR-7847-3p, hsa-miR-4692, hsa-miR-5582-5p,
hsa-miR-3192-5p, hsa-miR-3614-5p, hsa-miR-29b-2-5p, hsa-miR-328-3p, hsa-miR-6749-3p, hsa-miR-107, hsa-miR-6715b-5p, hsa-miR-338-5p, hsa-miR-6808-5p, hsa-miR-6807-5p, hsa-miR-1200, hsa-miR-192-5p, hsa-miR-215-5p, hsa-miR-20a-5p, hsa-miR-3201, hsa-miR-324-3p, hsa-miR-544b, hsa-miR-3689a-3p, hsa-miR-556-5p, hsa-miR-129-5p, hsa-miR-940, hsa-miR-6768-5p, hsa-miR-4791, hsa-miR-4517, hsa-miR-203a-3p,
hsa-miR-873-5p, hsa-miR-18a-3p, hsa-miR-665, hsa-miR-2467-5p, hsa-miR-4768-3p, hsa-miR-4728-5p
